# Nifedipine

Organism: Homo sapiens
Source: Enrichr library IDG Drug Targets 2022
Set type: protein targets of a drug or compound
Resource: https://drugcentral.org/

Genes (37):
- ABCB11 (ATP binding cassette subfamily B member 11)
- ACHE (acetylcholinesterase (Yt blood group))
- ADORA1 (adenosine A1 receptor)
- ADORA2A (adenosine A2a receptor)
- ADORA3 (adenosine A3 receptor)
- ALOX15 (arachidonate 15-lipoxygenase)
- BCHE (butyrylcholinesterase)
- CACNA1C (calcium voltage-gated channel subunit alpha1 C)
- CACNA1D (calcium voltage-gated channel subunit alpha1 D)
- CACNA1F (calcium voltage-gated channel subunit alpha1 F)
- CACNA1H (calcium voltage-gated channel subunit alpha1 H)
- CACNA1S (calcium voltage-gated channel subunit alpha1 S)
- CCR2 (C-C motif chemokine receptor 2)
- CYP1A2 (cytochrome P450 family 1 subfamily A member 2)
- CYP3A4 (cytochrome P450 family 3 subfamily A member 4)
- GLRA1 (glycine receptor alpha 1)
- GLRA3 (glycine receptor alpha 3)
- GLRB (glycine receptor beta)
- GSR (glutathione-disulfide reductase)
- HTR2A (5-hydroxytryptamine receptor 2A)
- HTR2C (5-hydroxytryptamine receptor 2C)
- IDO1 (indoleamine 2,3-dioxygenase 1)
- IDO2 (indoleamine 2,3-dioxygenase 2)
- KCNA1 (potassium voltage-gated channel subfamily A member 1)
- KCNA2 (potassium voltage-gated channel subfamily A member 2)
- KCNA5 (potassium voltage-gated channel subfamily A member 5)
- KCNA7 (potassium voltage-gated channel subfamily A member 7)
- KCNH2 (potassium voltage-gated channel subfamily H member 2)
- KCNK2 (potassium two pore domain channel subfamily K member 2)
- MYLK (myosin light chain kinase)
- PDE4A (phosphodiesterase 4A)
- SCN1A (sodium voltage-gated channel alpha subunit 1)
- SCN2A (sodium voltage-gated channel alpha subunit 2)
- SCN3A (sodium voltage-gated channel alpha subunit 3)
- SLC28A1 (solute carrier family 28 member 1)
- TBXAS1 (thromboxane A synthase 1)
- TTR (transthyretin)
